# hadha

Organism: Homo sapiens
Source: Harmonizome dataset GeneRIF Biological Term Annotations
Set type: biological term
Association: gene-biological term associations from literature-supported statements describing functions of genes
Measurement: association by literature curation

hydroxyacyl-CoA dehydrogenase/3-ketoacyl-CoA thiolase/enoyl-CoA hydratase (trifunctional protein), alpha subunit. This gene encodes the alpha subunit of the mitochondrial trifunctional protein, which catalyzes the last three steps of mitochondrial beta-oxidation of long chain fatty acids. The mitochondrial membrane-bound heterocomplex is composed of four alpha and four beta subunits, with the alpha subunit catalyzing the 3-hydroxyacyl-CoA dehydrogenase and enoyl-CoA hydratase activities. Mutations in this gene result in trifunctional protein deficiency or LCHAD deficiency. The genes of the alpha and beta subunits of the mitochondrial trifunctional protein are located adjacent to each other in the human genome in a head-to-head orientation. [provided by RefSeq, Jul 2008] (NCBI Entrez Gene Database, 3030)

Genes (2):
- HADHA (hydroxyacyl-CoA dehydrogenase trifunctional multienzyme complex subunit alpha)
- HADHB (hydroxyacyl-CoA dehydrogenase trifunctional multienzyme complex subunit beta)
